GO term: gamma-tubulin ring complex
Species: Candida tropicalis MYA-3404
Database: Gene Ontology annotations
Description: A complex of gamma tubulin and associated proteins thought to be formed by multimerization of gamma-tubulin small complexes. An example of this structure is found in Schizosaccharomyces pombe.
Identifier: GO:0000931
Synonyms: gamma-TuRC
Parent terms: is a gamma-tubulin complex
Aspect: cellular component
Evidence codes: IEA electronic annotation

Genes annotated directly (2):
- CTRG_05105 (uncharacterized protein): part of, IEA
- CTRG_05899 (uncharacterized protein): part of, IEA
